Set: U-251MG
Species: Homo sapiens
Database: Enrichr library DepMap WG CRISPR Screens Broad CellLines 2019
Set type: genes whose CRISPR knockout reduces the fitness of a cancer cell line
Resource: https://depmap.org/

Genes (273):
MRPL44, CIAO2A, MTRNR2L6, RBIS, ERCC4, FOXC2, GLRX3, RAD51B, UPF3A, CTBP2, AFDN, COG6, BORCS5, LARP4, DARS2, ODAD1, BRPF1, ASNS, KRTAP9-4, WWTR1, ADAT3, SNRPB2, MTG1, NME6, F2R,
MAPKAP1, MTERF4, SCAF4, DUSP11, CPAP, WBP1L, INO80C, TSC22D2, MRPL30, CENPP, DHX35, SFR1, FOXL2, SEC11A, CHTF18, GPHRA, YBX3, MTRNR2L1, TFB1M, STXBP3, H2AC18, LSM10, OR2A1, FTMT, MRPS28,
CLPB, ASH1L, CIT, OR8A1, JUN, SOX10, PARVA, VCPIP1, POC1A, C3orf38, CEP55, RPP25L, MED24, CLK2, LYZL4, PDCL, PDCD6IP, ACTR3, MRPS2, IQGAP3, MEN1, SMUG1, RANBP1, MAST3, TAF6L,
ABT1, SYT15, NEDD9, PON1, POLG, RBX1, LDHB, ACACA, USP17L5, PIK3CB, ZBTB7A, KIAA1143, ZNF174, SLBP, PIGH, OR4N2, BRIP1, SPTSSA, SUCO, RPUSD3, CDV3, CIP2A, ATXN10, MZF1, ACOT12,
PTDSS1, MRPL1, TRMT61A, CTU1, MICALL1, ELOF1, CPAMD8, CHST4, HSPA13, NUFIP1, ATP5F1A, NSUN4, PFDN4, RHEB, TIMM17A, RHOA, JAK1, FBXW11, ELAVL1, LUC7L2, ZNF658, MT2A, ABHD17A, RARRES2, EAF1,
SGPP1, ARHGDIA, CYB5B, TMEM242, C19orf25, PDS5A, SLC35B2, UFSP2, CWC25, WDR83, ZNF133, ARMC6, DDX19B, RNASEH2B, RAB4A, AKIRIN1, TUBD1, GABPB1, TEAD1, PA2G4, SOX9, ZNF335, NPIPA5, GTF2H5, SLC4A5,
DNAJC19, COMMD5, SCNM1, ATP5PF, NARS2, ARMC5, WDR59, PEX11B, PARN, PI4KB, ATXN7L3, ZNF425, WDTC1, NPM3, EIF3J, GTF2I, XYLT2, PAGR1, NXT1, TADA1, H2BC15, XRCC1, MINDY2, ITGB5, BRAT1,
CLTB, DDX39B, NKX2-5, MRPL23, PTMA, SMAGP, MRPL46, ITGAV, KNTC1, ATMIN, ASS1, CARS2, DPPA3, CTAGE9, TMED10, CCND3, SYNCRIP, UTP6, ZGRF1, COP1, CENPO, SOX2, SLX9, CCP110, PUS3,
SELENOW, TMEM82, BAZ1B, ILK, KXD1, MCRS1, DLG5, FNDC3B, IMPA2, XPOT, CCNC, MRPL24, TRIT1, SRD5A3, BRD2, ESCO2, LIPI, ATP5PB, DSCC1, ACTR5, EXOC2, MEX3A, SPDYE1, CCDC78, DIDO1,
C16orf86, ATP5MG, FETUB, YJEFN3, PALB2, SSB, SERF2, LIMS1, FEM1A, MORC2, PXN, MIX23, EPC2, DMRTA2, DOCK7, INPP5K, MRPL22, DDN, ACSL3, ODR4, PGM5, WDR86, LIN7C, CHLSN, APC,
RPL26L1, ANKS6, PGLS, ASF1A, BTAF1, TRIP6, LIFR, PSMD9, TEAD3, RNASEH2A, GOLGA6L6, MTRF1L, CDK4, CBLN1, BRD8, PRODH, TMT1A, RRAGA, OVCA2, CWF19L1, TAF1A, SET, LARP1
